# Lung Carcinoid Tumors

Organism: Rattus norvegicus
Source: Rat Genome Database disease ontology annotations
Evidence codes: ISO sequence orthology

Genes annotated directly (4):
- Creb5 (cAMP responsive element binding protein 5): severity, ISO PMID:25105010
- Atrx (ATRX, chromatin remodeler): disease progression, ISO PMID:31499081
- Ptprb (protein tyrosine phosphatase, receptor type, B): severity, ISO PMID:25105010
- Col4a3 (collagen type IV alpha 3 chain): severity, ISO PMID:25105010

Identifier: DOID:9006608
Synonyms: carcinoid tumor of lung; Lung Carcinoid Neoplasm; Lung Carcinoid Tumor; PCT; pulmonary carcinoid neoplasm; pulmonary carcinoid tumor
Parent terms: is a Lung Neoplasms; is a Carcinoid Tumor
